Spleen 1 Gautier Et Al. 2012
Homo sapiens, Enrichr library MAGNET 2023

Set type: genes differentially expressed in disease samples or models against controls
Resource: https://magnet-winterlab.herokuapp.com/

Genes (83):
SNX25, MS4A14, MYO10, SLC22A23, ARAP2, KLRC1, SASH1, MS4A4A, GDPD1, CCR3, MS4A7, TSPAN15, NR1H3, C6, KCNJ16, CD300E, DGKI, GFRA2, VCAM1, ENPP2, COL14A1, ECE1, HAP1, KCNA2, PECAM1,
HS3ST2, ZDHHC23, STK39, NLRC5, HMOX1, IGF1, CD163, SEMA6A, SGIP1, PRNP, EPB41L3, PTPN22, PAQR9, PLBD1, CRIP2, CMBL, PCOLCE2, C2, ADAMDEC1, GPR65, DNASE1L3, CD55, ITGAD, SLC40A1, CLEC9A,
KLRK1, CD74, SPIC, GPC4, MPZL1, ACSL3, SLC16A9, SLC45A3, DYSF, BANK1, RAVER2, SEMA6D, TRPM2, IFIT3, TMEM26, CADM1, TGM1, ZDHHC2, ITGA9, MYO9A, GTF2IRD1, MMP13, KCNJ10, GBP4, TREML4,
CYFIP2, DLG1, SNED1, USP12, PTPRM, RASGRP1, ADAM23, FMNL2
